Organism: Homo sapiens
Source: Harmonizome dataset CTD Gene-Disease Associations
Set type: disease
Association: gene-disease associations by manual literature curation
Measurement: association by literature curation

Genes (242):
SPP1 DPYD CSF1R SCP2 TCN2 MTHFR MTR TYMS TNF CASP3 ABCB1 FAS BCL2 BAX HIF1A IL6 BCL2L1 TP53 SOD2 IL4 RELA IFNG CAT JUN PARP1
PRC1 VCAM1 CASP8 AKT1 CYP3A4 ABCC1 H2AX VEGFA ABCG2 CD44 TNFRSF10B TYMP CDKN1A TFAP2A GSTP1 BIRC2 PLAT PTEN CLU F3 ERBB2 MGMT HMOX1 S100P NRP1
NFKBIA ABCC2 NFKB1 GSTM1 CCL2 ATF3 CES2 TAP1 IL10 IL2 EDN1 TNFRSF11B EPO NFE2L2 RRM2 FASLG BIRC5 BRCA1 RBM17 TRIM2 CASP9 IL1B MDM2 TGFB1 NOS2
TNFSF10 BTG2 CXCL8 BUB3 BID CYCS MAPK1 PRL MYC EGR1 CTSL BDNF FDFT1 MT2A ATP7A BIRC3 IGFBP5 PTGS2 DDIT3 NGF MAGEA6 BNIP3 CTNNB1 RGS2 CDKN2A
TOP2A BBC3 ABCC3 TLR4 NPPA FOS CYP3A5 MAPK3 CDKN1B NR3C1 BSCL2 PKP2 CD55 NFATC3 DKK1 COL1A1 VDR RB1 CXCL10 RGS1 CCNG2 ARL6IP5 CDC25B GCLM ICAM1
IL1A PDE4B EPOR FOXO1 MPO UBE2C ANKRD1 AURKA MT1A TUBB TAGLN NOS3 DHFR GSK3B PPARG KLF6 AXL PRNP MAP2K1 EDNRA TIMP1 TNNI3 CASP7 BCAT1 RPL6
TNFAIP3 CASP6 VCAN FGF2 THBS1 SDC1 MCL1 SRI RAC1 PPP3CA XIAP LBP SLC29A1 CCND1 CFLAR CCNB2 SOD1 IL1RN GPX3 EDNRB OPRM1 HSPA1B BAK1 HERPUD1 FYN
SERPINE1 CCNE1 CD68 CDC25A EGF XBP1 PPP1R1B CYLD SP1 CD274 CDK2 CAV1 H4C3 HSD17B4 CSF2 MMP3 TPI1 RUNX3 AIFM1 BIN1 TNFRSF10A APOBEC3C AGT NUDT15 ATP1A1
MXI1 PRKCD MAP3K7 NQO1 DBF4 CKB CDK1 F2 EGFR IL2RA CDC6 CHI3L1 SRGN IGFBP3 SPON1 TP53I3 CXCL1 FAM171A1 MAP1LC3B RRM2B FLT1 FKBP5 OAT IGFBP7 MKI67
HSPA8 TRAF2 BTG3 CYP2C8 MTUS1 FDXR SLC16A6 PRDX2 GAPDH ISG20 BAD TRAF1 OSBPL10 HSPA5 VIM XDH CALR

Gene list: Leukoencephalopathies
Link: http://ctdbase.org/detail.go?type=disease&acc=MESH:D056784
